NEURL2 (Homo sapiens): relations recorded in curated interaction databases

NEURL2 interacts with CTNNB1 (BioGRID/HPRD) [PMID 14960280, 35551201]; CUL5 (HPRD) [PMID 14960280]; ELOB (HPRD) [PMID 14960280]; ELOC (BioGRID/HPRD) [PMID 14960280, 35551201]; HNF4A (BIND) [PMID 14988562]; MYH6 (BioGRID) [PMID 35551201]; PDCD6IP (BioGRID) [PMID 35551201]; RBX1 (BioGRID/HPRD) [PMID 14960280, 35551201]; SMN1 (BioGRID) [PMID 33979606]; SMN2 (BioGRID) [PMID 33979606]; UBE2H (BioGRID) [PMID 33979606].